GO term: sperm midpiece
Species: Bos taurus
Database: Gene Ontology annotations
Description: The highly organized segment of the sperm flagellum which begins at the connecting piece and is characterized by the presence of 9 outer dense fibers (ODFs) that lie outside each of the 9 outer axonemal microtubule doublets and by a sheath of mitochondria that encloses the ODFs and the axoneme; the midpiece terminates about one-fourth of the way down the sperm flagellum at the annulus, which marks the beginning of the principal piece.
Identifier: GO:0097225
Parent terms: is a cellular anatomical structure; part of sperm flagellum
Child terms with annotated genes: sperm mitochondrial sheath (2)
Aspect: cellular component
Evidence codes: IBA biological aspect of ancestor; IEA electronic annotation; ISS sequence or structural similarity

Genes annotated directly (9):
- ADGB (androglobin): is active in, IBA | located in, IEA
- CFAP52 (cilia and flagella associated protein 52): is active in, IEA
- LRRC46 (leucine rich repeat containing 46): is active in, IEA
- NHERF1 (NHERF family PDZ scaffold protein 1): located in, ISS; IEA
- RAP1A (RAP1A, member of RAS oncogene family): located in, ISS; IEA
- SPATA19 (spermatogenesis associated 19): is active in, IBA | located in, ISS; IEA
- TACR1 (tachykinin receptor 1): is active in, IBA
- TACR2 (tachykinin receptor 2): is active in, IBA | located in, IEA
- TACR3 (tachykinin receptor 3): is active in, IBA | located in, IEA

Genes annotated directly: located in, IEA (35):
CATSPER3, IFT81, FSIP2, SPATA7, CCDC34, RHO, LOC516442, PACRG, CFAP251, CALM2, HYAL3, IL4I1, CETN2, ATP1A4, DNAH8, VPS13A, TEKT3, CETN1, ENKUR, TEKT4, CFAP58, AKAP4, SAXO1, CFAP69, GK2,
CATSPERE, PMFBP1, AKAP3, SLC26A3, GABARAP, SPAG6, CFAP45, IFT172, TEKT2, DNAH7

Genes annotated directly: located in, ISS (8):
ODF2, TOMM20, DEFB1, SPMIP6, LYZL6, CCDC172, VDAC2, GARIN2

Further genes annotated to more specific terms (1):
IRGC
